microRNA set: TRIM63
Species: Homo sapiens
Database: miEAA, miRTarBase mature

microRNAs (21):
hsa-miR-6795-3p hsa-miR-23a-3p hsa-miR-7162-5p hsa-miR-4256 hsa-miR-6815-3p hsa-miR-6734-3p hsa-miR-490-3p hsa-miR-335-5p hsa-miR-3660 hsa-miR-130b-5p hsa-miR-6887-3p hsa-miR-29a-3p hsa-miR-6826-3p hsa-miR-6868-3p hsa-miR-516a-3p hsa-miR-3667-3p hsa-miR-4526 hsa-miR-4762-3p hsa-miR-6719-3p hsa-miR-516b-3p hsa-miR-6730-3p
